Disease: nonphotosensitive trichothiodystrophy 9
Species: Caenorhabditis elegans
Database: Alliance of Genome Resources disease annotations
Description: A nonphotosensitive trichothiodystrophy that is characterized by brittle hair and nails and scaly skin, accompanied by failure to thrive, microcephaly, and neuromotor developmental delay that has material basis in homozygous mutation in the MARS1 gene on chromosome 12q13.
Identifier: DOID:0061024
Synonyms: TTD9
Parent terms: is a autosomal recessive disease; is a nonphotosensitive trichothiodystrophy
Evidence codes: IEA electronic annotation

Associated genes (1):
- mars-1 (Methionine--tRNA ligase, cytoplasmic;tRNA-binding domain-containing protein): implicated via orthology, IEA based on MARS1 (Hsa)
